thymic T cell selection (GO:0045061)
Homo sapiens, miEAA, GO Annotations indirect mature

microRNAs (22):
hsa-let-7a-2-3p, hsa-let-7c-3p, hsa-let-7g-3p, hsa-miR-124-3p, hsa-miR-1286, hsa-miR-130b-5p, hsa-miR-214-3p, hsa-miR-335-5p, hsa-miR-3619-5p, hsa-miR-410-3p, hsa-miR-4753-3p, hsa-miR-4768-5p, hsa-miR-484, hsa-miR-493-5p, hsa-miR-6165, hsa-miR-624-3p, hsa-miR-6809-3p, hsa-miR-6832-3p, hsa-miR-6833-3p, hsa-miR-761, hsa-miR-8083, hsa-miR-92a-3p
